Fever
Homo sapiens, DisGeNET, all sources

UMLS: C0015967
Class: Sign or Symptom

Score 0.3 or more (29):
IL6 IL1B PTGS2 IL1RN HTR1A STAT3 IFNG IL1A TNF CSF3 IL2 MVK CXCL8 TNFRSF1A HMGB1 PTGES POMC SOD2 CRH HTR2A IFNA2 PRL CCK FSHB HSF1
HSPB1 NOS1 TPH2 ASPG

Score 0.1 to 0.3 (265):
HMOX1, CCN2, DRD1, HPGD, A2M, CBR1, CCR5, CNR1, EPHA3, IL6R, IL10, MEFV, PLA2G4A, CCL5, STAR, TP53, VIM, NLRP3, BCL2, BRCA2, MT-CO2, CACNA1A, HLA-DRB1, TLR4, XIAP,
ATP1A3, AVP, CPT2, CTLA4, EDA, CFH, HLA-B, PRNP, ADAMTS13, NLRP1, ANK1, FAS, ATP1A2, BCR, CALR, CYBB, EIF2B1, HLA-DPB1, IL12A, JAK2, MT-CO1, PRTN3, RYR1, SPINK1, TCF3,
TH, WAS, XPC, EIF2B4, EIF2B2, SLCO1B1, CHEK2, PTPN22, STING1, ABL1, ACAT1, ADA, AK2, ALB, ALPL, BIRC3, AQP2, ATM, ATP7A, AVPR2, CCND1, BCL6, DST, BTK, C1QA,
C1R, C4A, CACNA1S, CASP3, CAT, RUNX1, CD3D, CD3E, CD247, CD27, CD79A, CD79B, CFTR, LYST, CCR1, ABCC2, COL1A1, CRP, CYBA, DDB2, ELANE, EPB41, EPB42, ERCC2, ERCC3,
ERCC4, ERCC5, F5, FBP1, G6PD, GAA, GATA2, GFI1, GLA, GPC3, GPR35, GPT, GYPC, HBB, CFHR1, HLA-DPA1, HMBS, HMGCL, HSPA4, HSPB2, HSP90AA1, IRF8, IFNGR1, IGH, IGHM,
IGLL1, IL2RG, IL7R, IL12B, IRAK1, KCNJ1, KRT8, KRT18, LBR, LIG4, LIPA, MIF, MPL, MST1, MT-ATP6, MT-CO3, MT-ND1, MT-ND2, MT-ND3, MT-ND4, MT-ND5, MT-ND6, MT-TF, MT-TH, MT-TK,
MT-TL1, MT-TQ, MT-TS1, MT-TS2, MT-TV, MT-TW, MYD88, NAB2, NCF2, NCF4, NOTCH3, NPM1, NUMA1, PGK1, PIK3R1, PML, PMM2, PRKAR1A, PRSS1, PRSS2, HTRA1, PTPN3, RAB27A, RAG1, RAG2,
RANBP2, RARA, RB1, REST, RMRP, SCN1A, SCNN1A, SCNN1B, SCNN1G, SLC4A1, SLC11A1, SLC12A1, SPP1, SPTA1, SPTB, SRP54, STAT4, STAT5B, STAT6, TCF4, MLX, TSC1, TSC2, TRPV1, WIPF1,
WT1, XPA, ZBTB16, KLRC4, CASK, STX11, EIF2B3, EIF2B5, BCL10, HSPB3, PSTPIP1, TRIP13, LPIN2, SH2B3, HCN4, TRIM28, TCIRG1, IKZF1, CFHR3, MALT1, POLR3A, TREX1, POU6F2, CTRC, KIF1B,
LPIN1, ATP13A2, SMUG1, NOC2L, IL36RN, FOXP1, HTRA2, SLCO1B3, BLNK, POMP, ERAP1, ADA2, P4HTM, TET2, BCOR, SLC29A3, CHD7, NGLY1, KLHL7, BTNL2, LRRC8A, SCYL1, NLRC4, NOD2, DCLRE1C,
NABP1, CYBC1, TBL1XR1, SLC19A3, FIP1L1, HAVCR2, DIS3L2, LACC1, IL23R, UNC13D, H19, UBAC2, IRF2BP2, NCF1, IL12A-AS1

Score below 0.1, mostly text-mined (727):
PARP1, PCDH19, AMBP, HSPA1A, HSPA1B, PAEP, MAPK1, CASP1, CSF2, SARDH, SRL, SOD1, VEGFA, NR1I2, ABCB1, BAG3, AHSA1, CEACAM5, COL11A2, CRK, MAPK14, LAMC2, MBL2, MPO, NFE2L2,
POLA1, ROS1, AIMP2, GRAP2, RNF19A, POLDIP2, CD274, HDGFL2, HTRA3, LINC01672, MTCO2P12, ERGIC1, APEX1, CASP9, GABPA, HSPD1, IFNA1, IFNA13, IL18, MMP2, MMP9, SMARCB1, HSP90B2P, UBE2B, UCP1,
SLC17A5, TRPV4, SMIM10L2A, SMIM10L2B, ACTB, ANXA5, BAX, BRAF, CHRM3, COX8A, CS, ACE, DECR1, EMP1, EPHB2, ERN1, F2, FLT4, NR5A1, GAPDH, GPI, NR3C1, HIF1A, HSPA5, IGF1,
LCN2, LEP, MB, MRC1, MTX1, MYB, SERPINE1, MAPK8, SCN5A, TGFB1, TLR2, VWF, BECN1, TNFSF10, TRPA1, PKD2L1, CD163, TBC1D9, ARIH1, CCHCR1, BATF2, DDX53, AKT1, ANGPT2, APOE,
ARSA, ARSD, BDNF, BRS3, TSPO, CD19, CIRBP, DBP, NQO1, DIO2, EGFR, ELN, ERBB2, ESR1, FCGR1A, FHL3, FUT1, GCHFR, HSPA6, HSPA7, DNAJB1, ICAM1, IFNB1, IGFALS, IGFBP6,
IL2RA, IL4, IL13, IL17A, ILK, INSRR, IRF1, ITPA, LALBA, LBP, LYZ, MDM4, MECP2, MRE11, ABCC1, MSH3, NTS, OGG1, P2RX7, PLAT, PLK1, MAP2K7, PTGS1, RAD51, S100A4,
CCL2, CCL3, SHBG, SNCA, PRDX2, TIMP1, CXCR4, CDR3, ELP1, TNFRSF11A, SELENBP1, SOCS3, CRLF1, RECQL4, ABCG2, DNM1L, DCTN6, PHB2, ATF6, EIF2AK1, IL37, NOX3, NBAS, TLR9, ENOSF1,
NDRG2, MAVS, COG6, ADGRV1, RSAD2, UBXN11, DNAJB1P1, CENPV, NPS, TSL, LOC102723971, PERCC1, NAT1, NAT2, ACHE, ADAR, ADCYAP1, ADH1A, ADH1B, ADH1C, ADH4, AGER, JAG1, AGT, AGTR2,
AIF1, AKT2, AKR1B1, ALS3, ANPEP, ANXA1, APOA1, APOB, FASLG, AQP5, ARRB1, STS, ARSF, ASL, B2M, BAAT, HCN2, CEACAM1, FOXL2, BPI, BRCA1, C4BPA, VPS51, CA9, CAD,
CALB1, CALCR, CAMLG, CANX, CASP6, CASP8, CASQ1, SERPINA6, CD2, CD9, CD14, MS4A1, TNFRSF8, CD34, CD38, CD40, CD44, CD58, CD59, CDC42, CDKN2A, CEACAM3, CEACAM7, CHKA, CHKB,
CISH, CNA1, COL12A1, SLC31A1, CPT1B, CRHR1, CRMP1, CRYZ, CSN2, CSN3, CSNK2B, VCAN, CST3, CSTB, CTNNB1, CTSL, CUX1, CYP3A5, CD55, DCX, DEFB1, DPP4, ATN1, DUT, E2F1,
EGR1, ELK3, EPHB1, EREG, EXT1, EXTL3, F8, F13A1, FANCD2, PTK2B, FCN2, FDXR, FGF4, FGF7, FGF14, FGFR1, FLNA, FLT1, FN1, FOLH1, FXN, MTOR, FSHMD1A, GABRA2, GC,
GCG, GCH1, GFAP, GH1, GJA1, GLB1, GLI2, GLP1R, GNAS, GNRH1, GNRH2, GPX1, GRM1, GRM2, CXCL1, CXCL3, GRPR, GSTT1, GTF2H1, HCLS1, HFE, HLA-A, HP, AGFG1, HSPA8,
HTR5A, ICAM2, IFI27, CCN1, IL2RB, IL5, IL6ST, CXCR2, IL12RB1, CXCL10, IRF3, IRF5, ISG20, ITGAM, ITGB2, ITGB3, KCNC1, KCNQ2, KDR, KNG1, KRAS, RPSA, LEPR, LGALS1, LHX1,
LMNB1, CD180, EPCAM, NAA10, MAPT, MAS1, MATK, MAX, SMCP, MEOX2, KITLG, CD99, MLH1, MMP10, MMP14, MNAT1, CD200, MSD, MSH2, MSR1, MTAP, MTHFR, MUC1, MUC2, MX1,
NEDD9, NFKB1, NHS, GNE, NOS2, NPY, NPPA, NPPB, NTSR1, OAS2, OAS3, ODC1, OLR1, OTC, PAM, REG3A, PC, SERPINA5, PCK1, PCNA, PDB1, PDCD1, PDK1, PEPC, PEX13,
PF4, PIK3CA, PIK3CB, PIM1, PIK3CD, PIK3CG, PI4KB, PLA2G1B, PLA2G2A, PLG, POU2F1, POU2F2, PPA1, PPARA, PPOX, PPP3R1, PRKCA, PRKCD, PRKDC, MAPK7, PROP1, PROX1, PSEN1, PSG2, PSG5,
PSMA7, PSMB8, PSMD1, PSMD4, PSMD9, PTEN, PTGER3, PTPN11, PTX3, PVR, RAB5A, RAC1, RBM3, RDX, RELA, REN, ROM1, RRAD, S100A1, S100B, SAI1, SARS1, ATXN1, SCN2A, CX3CL1,
CXCL12, SEA, SELPLG, SRSF1, ST3GAL4, SLA, SLC6A1, SLC6A2, SLC6A3, SLC19A1, SLCO2A1, SNAP25, SOAT1, SOX10, SRF, SSTR1, STAT1, STAT5A, SYT1, ADAM17, TAT, TCOF1, TERT, TGFB2, TGFB3,
THBS1, TLR3, TLR5, TNFRSF1B, TP53BP1, TP73, TRAF6, TRE-TTC3-1, TRH, TRPM2, TUB, TTR, TWIST1, TYMS, UCP3, UMOD, NR1H2, UTRN, VCAM1, VEGFC, XBP1, XK, XRCC5, SLMAP, NR4A3,
SHOC2, FGF23, MIA, PLA2G6, KLF11, DENR, KHSRP, TNFSF11, DYNLL1, TNFRSF25, RAB11A, SUCLA2, CES2, SOCS2, HDAC3, PROM1, CDK5R1, PER2, SQSTM1, EIF2S2, CCRL2, MTA1, GPR50, PPIG, LONP1,
SLC22A8, OTOF, STOML1, EIF2AK3, KIF23, H6PD, CLOCK, ISG15, HDAC9, RGP1, WDR1, MVP, SRA1, ABCB6, IL18BP, TSHZ1, DHRS2, MSLN, GPHN, ABCC4, STUB1, APBB3, AKR1A1, IFITM3, DDX17,
ZNRD2, IFITM2, PDLIM5, KHDRBS1, NFAT5, NES, LILRB1, PPARGC1A, GADD45G, PRDX3, IFI44L, CLP1, SDS, CD160, PSIP1, TREH, STK38, CRIPTOP6, DOLK, DICER1, SIRT1, MLYCD, ISCU, PES1, DAPK2,
NUP62, HSPBP1, TFIP11, SETBP1, FBXO8, FGF21, SMR3A, DNAI1, NOX1, SIGLEC7, B3GAT1, CACYBP, GLS2, GPKOW, SESN1, HPGDS, APOBEC3C, SGSM3, REM1, SETD2, TBK1, SLC2A8, DUOX2, NOX4, TMED7,
TRNT1, DCTN4, HSPA14, DUSP13B, NIP7, SUCO, PRRX2, ISYNA1, HIKESHI, IL23A, STX18, KRT20, FEV, FBLIM1, AHI1, DYM, SARS2, MOCOS, XKR8, FBXW7, DNAJA4, ATF7IP, RNF114, ZC4H2, MYDGF,
POLE4, GOPC, GJD2, AICDA, CYP20A1, SEMA6A, ALS2, GBA3, POLD4, HAMP, GRHL3, APOBEC3G, ERVK-6, IFIH1, FBRS, GORASP1, ACBD3, EXO5, IL25, MARCKSL1, WNK1, GATM, FTO, CARD14, NOX5,
HDAC11, TMC7, WLS, MAP1LC3B, MED25, ARHGAP24, FAM107B, KAT8, MT4, SYTL1, GALP, SLC25A21, NLRP12, GGTLC1, DNER, MUC16, SAT2, STX1B, CDCA5, SLC46A1, CGAS, GRIN3A, TWIST2, DORIP1, SOCS4,
RBM45, AHSA2P, PDCL2, SLCO6A1, TRIM69, CDAN1, TICAM1, GPBAR1, SLC2A12, TRPV3, CLYBL, APOBEC3A, COPD, IFNL3, IFNL1, BLOC1S2, OR10A4, TSPAN33, SLC35B2, TICAM2, GSTK1, FAM89A, MALAT1, ARMS2, GDF6,
RGPD1, MIR142, MIR143, MIR21, MIR22, MIR23A, MIR27B, MIR34A, CDNF, MIR377, SNORD116@, MIR92B, MIR190B, AD14, TMED7-TICAM2, FAS-AS1, MTRNR2L13, PPR1, ERVW-4, PGR-AS1, LOC102724197, LINC02210-CRHR1, UPK3B, NLRP1, ERVK-32,
H3P23, H3P5
